Organism: Homo sapiens
Source: DIANA-TarBase v9

Targets supported by HITS-CLIP (1134):
AAK1 AAMP AARS1 ABCA8 ABCB9 ABHD13 ABHD2 ABL1 ABR ABTB3 ACAD10 ACAP2 ACIN1 ACSL3 ACSL5 ACVR1C ADAM10 ADAM17 ADAR ADD1 ADD3 ADGRA3 ADGRB2 ADGRL1 ADIPOR1
AFF3 AFTPH AGAP1 AGO2 AGO4 AKAP11 AKAP12 AKAP13 AKAP6 AKIRIN1 AKT3 ALCAM ALDOA ALG6 ALYREF AMFR AMOT AMOTL1 AMPD2 AMPH ANK1 ANK3 ANKH ANKHD1 ANKHD1-EIF4EBP3
ANKRD10 ANKRD13D ANKRD28 ANKRD42 ANKRD50 ANKZF1 ANLN ANO10 ANO4 ANP32B ANXA11 ANXA7 AP1G1 AP1M1 AP2M1 AP5M1 AQR ARCN1 ARFGEF1 ARFGEF2 ARHGAP1 ARHGAP11A-SCG5 ARHGAP26 ARHGAP31 ARHGAP35
ARHGAP5 ARHGEF10 ARHGEF11 ARHGEF7 ARID1A ARID4B ARL17B ARL6IP1 ARPC1A ARPC5L ASAH1 ASAP1 ASH1L ASPHD1 ASS1 ATG2B ATG7 ATG9A ATIC ATL1 ATMIN ATP13A2 ATP1A1 ATP5F1B ATP6V1A
ATP8A1 ATXN10 ATXN2 ATXN2L ATXN7 AXIN1 BAZ2B BCAS1 BCAS3 BCHE BCL2 BCL6 BCL9 BICC1 BLTP2 BMERB1 BPTF BRD10 BRD3 BRD4 BRINP1 BSN BTBD3 BTBD7 BTD
BTRC BZW2 C11orf87 C1orf198 C1QA C22orf39 C6orf132 C6orf62 CACNA1A CACNA2D1 CACNB1 CADM2 CADM3 CADPS CAMK1D CAMSAP2 CAMTA1 CAP1 CAPN1 CASC3 CASD1 CASKIN1 CASP7 CASQ2 CBFA2T2
CBX6 CCDC184 CCDC66 CCNT1 CCSER2 CD164 CD47 CDC40 CDH12 CDH13 CDH18 CDH6 CDK13 CDK14 CDK2AP1 CDK5RAP2 CDKL2 CDKL5 CDS2 CELF1 CELF6 CEP290 CEP350 CERS1 CERS2
CERS6 CHL1 CHST10 CIC CINP CKAP5 CLASP1 CLASP2 CLEC18A CLPTM1 CLSTN2 CLSTN3 CMTM8 CNDP1 CNKSR2 CNOT7 CNTNAP2 COBL COG1 COG2 COG5 COG6 COL14A1 COL4A2 CORO1A
CORO1C COX7B CPEB3 CPLANE1 CPLX2 CPNE3 CPNE8 CPVL CREB5 CREBRF CREG2 CRTC3 CSE1L CSNK1G3 CSPG5 CTNND2 CTPS2 CTSA CTSB CTSD CTTNBP2NL CUL3 CUL4B CWC15 CWC22
CX3CL1 CYFIP2 CYP7B1 CYTH2 DAD1 DARS1 DCAF12L2 DCHS1 DCX DDX1 DDX17 DDX3Y DENND4A DENND5A DHX15 DHX30 DHX38 DIP2B DIS3 DISP1 DLAT DLL4 DLST DNAH1 DNAJC6
DNM1L DOCK10 DOCK3 DOCK4 DOP1B DPYSL2 DSEL DST DSTYK DTNBP1 DUSP14 DYNC1H1 DYNC1I1 DYNC2I1 DYNLL2 DYRK1A DYRK2 EEF2K EFHD2 EFNA5 EIF1B EIF2A EIF3E EIF3L EIF5
EIF5A EIF6 ELF1 ELL2 EMC2 EMC4 ENC1 ENDOG ENSG00000250644 ENSG00000258881 ENSG00000260342 ENSG00000260729 ENSG00000261582 ENSG00000268614 ENSG00000283761 ENSG00000284292 ENSG00000284341 ENSG00000284989 ENSG00000285827 ENSG00000285897 ENSG00000285953 ENSG00000289027 ENSG00000289503 ENSG00000289685 EPAS1
EPC2 EPHA4 EPHA5 EPHA7 EPHB1 EPS15 EPS15L1 ERC1 ETV1 EXOC5 EXT1 FAIM2 FAM117B FAM13B FAM161A FAM168A FAM168B FAM169A FAM199X FAM43B FAR1 FARP1 FAT3 FBXL5 FBXO17
FBXO33 FBXW11 FBXW2 FCHO1 FCHO2 FCN1 FER FGD1 FGG FH FHOD3 FIBP FKBP1A FMN1 FMR1 FN1 FNBP4 FNDC3B FOSL2 FOXO3B FOXP2 FRAS1 FRYL FSCN1 FZD3
FZR1 GABBR1 GABBR2 GABPB1 GABRB3 GAD1 GAMT GAPDH GAREM1 GARRE1 GAS7 GBP2 GCC2 GFM2 GHITM GJB1 GLG1 GLRB GLT8D1 GNE GOLGA5 GOLGA7 GOLGB1 GPAA1 GPBP1L1
GPD1L GPHN GPI GPLD1 GPR155 GPR158 GPR22 GPSM2 GPT2 GPX3 GRAMD1B GRAMD2B GRB2 GRB7 GRIA2 GRIA3 GRIA4 GRIN1 GRIN2A GRIN2B GRM3 GSPT1 GTF2B GTF3C2 GTF3C3
GTF3C4 H2AC16 H3C3 H6PD HADHA HDLBP HECTD4 HECW1 HECW2 HERC2 HERPUD1 HEY1 HIF1A HIPK2 HIPK3 HIRA HK1 HMGXB3 HOMER1 HOOK3 HOPX HP1BP3 HSDL2 HSP90AA1 HSP90AB1
HSPA4 HTRA1 ICE1 ID4 IDE IFT22 IFT81 IGF1R IGF2BP3 IGFBP3 ING2 INPP4A INPP5F IPO7 IREB2 IRF2BP2 IRS2 ITGAV ITPR2 ITSN1 JMJD4 JPH4 JUNB KAT6A KAT6B
KAT7 KATNAL1 KBTBD11-OT1 KBTBD2 KBTBD6 KCNA6 KCNC1 KCNC2 KCNIP4 KCNJ2 KCNT1 KCTD2 KDM4A KDM5D KDM6A KHDC4 KHDRBS2 KIAA1191 KIDINS220 KIF1B KIF21B KIF3A KIF5A KIF5C KLHL42
KLHL7 KMT2A KMT2C KPNA5 KPNB1 KRIT1 LAMB1 LAMTOR1 LANCL1 LARP1 LARP6 LEMD3 LHFPL2 LHX6 LIG3 LIMCH1 LIN7A LIPA LMO4 LMTK2 LOC112694756 LPAR1 LPCAT2 LRP1B LRP6
LRRC20 LRRC23 LRRC28 LRRC3B LRRC7 LRRTM2 LSS LUZP1 LYPLA2 MADD MAGI1 MAGI3 MAN1A2 MAN2A2 MANEAL MAP1B MAP2 MAP2K1 MAP2K4 MAP3K7 MAP3K9 MAP4 MAP4K2 MAP7D2 MAPK1
MAPK10 MAPK14 MAPK8 MAPRE2 MAPT MARCHF5 MARCKS MAST1 MAST3 MAST4 MBNL2 MCM6 ME1 MEF2C MEGF8 MEGF9 MEN1 MET MFSD6 MGA MGAT4A MICU3 MIEN1 MIGA1 MINK1
MKS1 MLLT10 MMP16 MN1 MON2 MOSPD1 MPC1 MPDU1 MPDZ MRPL24 MRPL46 MSH2 MSI2 MSRB1 MT-ND5 MTCH2 MTCL1 MTERF3 MTMR2 MTURN MTUS1 MVB12B MYBPC3 MYC MYCBP2
MYH14 MYH9 MYO1D MYO5A MYO9B MYOM2 MYOM3 MYT1L MZT2A NACA NALF1 NAV2 NBAS NBN NCOA1 NCOA3 NCOA6 NDUFB11 NDUFC2 NDUFS1 NDUFS4 NECAP1 NEK7 NEMF NEO1
NEURL4 NEXN NF1 NFAT5 NFATC2IP NFIB NFIX NHS NISCH NLGN3 NLK NNT NOD1 NOL4 NOTCH2 NPLOC4 NR2F6 NRCAM NRDC NRIP1 NRN1 NRXN1 NRXN2 NSD3 NSL1
NSUN5 NUDT9 NUMB NUP153 NUP205 OLFM1 ORMDL1 OSBPL10 OSER1 PACS2 PAFAH1B1 PAK1 PAK5 PALLD PAN3 PAPOLA PAPOLG PARP12 PARP9 PATL1 PCDH1 PCDH19 PCDHAC2 PCDHGA5 PCDHGC4
PCF11 PCLO PCMT1 PCNP PCYOX1L PDCD10 PDCD2 PDE1B PDE2A PDE7A PDGFC PDHX PDIA4 PDLIM5 PDS5B PDXDC1 PDXK PEX13 PFAS PFDN4 PFKL PFKP PGBD5 PGD PHF10
PHF3 PHF8 PHIP PHLDA1 PHPT1 PI4KA PIGZ PINX1 PIP4K2C PIP5K1C PITHD1 PITPNA PITPNM2 PKM PKP4 PLEC PLLP PLP1 PLXNA4 PMS1 PNISR PNMA2 PNPLA6 PODXL POGZ
POLR1C PPFIBP1 PPM1L PPP1R13B PPP1R8 PPP2R5D PRELP PREPL PRICKLE1 PRKAB1 PRKACA PRKAG2 PRKAR2A PRKCB PRKCI PRKDC PRP4K PRPF39 PRR11 PRRC2A PRRC2B PRRG1 PRRX1 PRXL2A PSAT1
PSD3 PSMA7 PSMD7 PTAR1 PTCH1 PTGDS PTGES3 PTGR1 PTK2 PTP4A2 PTPA PTPN13 PTPN4 PTPRO PTPRT PTPRZ1 PUM1 PUM2 PVR PYGO1 RAB21 RAB22A RAB3GAP1 RAB3GAP2 RAB6A
RAB9B RABGAP1 RACK1 RAD23A RALBP1 RALGAPB RALGPS2 RAPGEF4 RARA RASGRF1 RASGRP1 RB1CC1 RBBP4 RBFOX3 RBM15 RBM26 RBM39 RBM41 RBM6 RBM8A RC3H2 RELN RETREG1 RFTN1 RHOB
RHOC RIC3 RICTOR RIMS1 RIMS3 RLIM RND1 RNF112 RNF113A RNF139 RNF146 RNF157 RNF19A RNF213 RNF220 RNF5 RNGTT RO60 RP2 RPL36 RPL37 RPL8 RPLP1 RPRD2 RPUSD1
RRAGC RRAGD RRP8 RSPO2 RSRC1 RTKN2 RTL5 RTN2 RTP5 RUBCN RUNX1T1 RUSC1 RYR2 S1PR3 SALL2 SAP130 SARDH SBNO2 SCAF8 SCAI SCAND1 SCAP SCAPER SCARA3 SCG2
SCG5 SCN1A SCN2A SCN3A SCN8A SCNN1A SDC3 SDCBP SDHC SEC24C SEC31A SEC62 SECISBP2 SECISBP2L SEL1L SEMA3B SEMA6B SEPT5-GP1BB SEPTIN10 SEPTIN5 SERPINE1 SERPINE2 SERPINF1 SET SETD2
SF3B1 SF3B3 SGCB SH3BGRL2 SH3KBP1 SH3PXD2A SHANK2 SIAH2 SIDT2 SIK2 SIK3 SIPA1L1 SIPA1L2 SIPA1L3 SIRT2 SKI SKIL SLAIN2 SLC17A7 SLC1A4 SLC20A1 SLC24A2 SLC25A11 SLC25A4 SLC25A6
SLC26A11 SLC26A2 SLC2A1 SLC35C1 SLC38A3 SLC39A14 SLC41A1 SLC43A2 SLC45A4 SLC48A1 SLC4A10 SLC4A4 SLC4A7 SLC4A8 SLC50A1 SLC52A3 SLC6A17 SLC71A1 SLC7A11 SLCO3A1 SLITRK3 SLITRK4 SLMAP SMARCAL1 SMARCD1
SMYD1 SNCAIP SND1 SNRNP200 SNX14 SNX17 SNX2 SNX5 SORBS1 SORCS2 SORL1 SOX11 SOX4 SOX7 SPAG9 SPECC1 SPECC1L SPEN SPNS1 SPRED1 SPRED2 SPRING1 SPTB SPTBN1 SPTSSA
SRC SRGAP3 SRP68 SRRM1 SRSF5 SSB SSTR2 SSX2IP ST6GAL2 ST8SIA5 STAMBP STAT3 STAT4 STK4 STMN2 STRBP STRN4 SUCLA2 SUPT4H1 SV2A SV2C SWAP70 SWT1 SYAP1 SYBU
SYN3 SYNE1 SYNE2 SYNGR1 SYNJ2 SYNM SYNPR SYT16 SZT2 TAF2 TAF3 TAF5L TAGLN3 TANC2 TAOK1 TASOR TAX1BP1 TBC1D23 TBL1X TCF25 TCF4 TDRD5 TENM1 TENM3 TENT2
TES TESPA1 TET2 TET3 TFIP11 TGFBR2 TGOLN2 THAP4 THBS1 THOC1 THUMPD1 TIE1 TIMM10 TIMM44 TIPE3 TJP1 TLE1 TLN2 TLR6 TM9SF2 TM9SF3 TM9SF4 TMCC1 TMCC2 TMEM131
TMEM138 TMEM14A TMEM163 TMEM183A TMEM33 TMEM38A TMEM63B TMEM8B TMEM9 TMOD3 TMTC2 TNKS2 TNPO2 TNPO3 TNRC18 TNRC6B TNRC6C TOPORS TOX TP53BP1 TPI1 TPRG1L TRAK2 TRANK1 TRIB1
TRIM2 TRIM28 TRIM71 TRPC4AP TSHZ2 TST TTC1 TTC13 TTN TUBA1A TUBA1B TUBB TUBGCP5 TXNDC17 TXNIP TYRO3 UBAP2L UBE2A UBE2D2 UBE2I UBE2K UBE2W UBE3B UBE4A UBN1
UBN2 UBR2 UBR4 ULK2 UNC13C UNC45A UNC80 UQCRFS1 UQCRQ URGCP-MRPS24 USP11 USP24 USP30 USP32 USP34 USP42 USP46 USP54 USP7 UTP18 UTP6 VARS1 VCPIP1 VDAC1 VEGFA
VIM VMA21 VPS13C VPS13D VPS53 VSTM2A VSTM2B WAC WAPL WBP2 WBP4 WDR1 WDR18 WDR20 WDR45B WIPF2 WLS WNK1 XPO7 XRCC5 XRCC6 XRN2 YIPF1 YLPM1 YME1L1
YOD1 YTHDF3 YWHAE ZBED4 ZBED8L ZBTB10 ZBTB16 ZBTB18 ZBTB20 ZBTB41 ZBTB43 ZC2HC1A ZC3H12B ZCCHC14 ZDHHC5 ZFHX2 ZFP36L1 ZFP91 ZFP91-CNTF ZFYVE26 ZKSCAN1 ZMAT4 ZMYM2 ZNF106 ZNF234
ZNF25 ZNF462 ZNF514 ZNF626 ZNF704 ZNF827 ZSCAN29 ZSWIM3 ZZEF1

microRNA: hsa-miR-139-3p
